Phenotype: absent clavicle
Species: Mus musculus
Database: Mouse Genome Informatics, Mammalian Phenotype annotations of single-gene genotypes
Description: missing one or both of the doubly curved long bone that forms part of the shoulder girdle and articulates with the sternum and the scapula
Identifier: MP:0004339
Parent terms: is a abnormal clavicle morphology

Genes whose perturbation gives this phenotype (2):
- Runx2 (runt related transcription factor 2): Runx2<tm1Gss>/Runx2<+> PMID:11438701; Runx2<tm1Gss>/Runx2<+> PMID:19028669; Runx2<tm1Hkiy>/Runx2<tm1Hkiy> PMID:25244033
- Tfap2a (transcription factor AP-2, alpha): Tfap2a<tm1Will>/Tfap2a<tm1Will> PMID:8622766
